# HOXC10 (homeobox C10)

Organism: Homo sapiens
Source: ChEA3 tissue library, cervix
Content: genes co-expressed with the factor in samples of this tissue

Co-expressed genes (300):
UBQLN4, FARSA, RPL29, FZD10, PPME1, POLD2, PRDX2, MISP, GAL, CCDC86, PLP2, RPS3, PRDX5, ATP5MC2, APEX2, CSPG5, NAXE, ELK1, MB, CDC37, OTUD5, RASGEF1C, RPS2P5, MEN1, RAD23A,
UBAP2L, EIF2AK1, C10orf90, HMG20B, ARAF, FA2H, RNASEH2A, EEFSEC, SAMD1, SRM, RPL14, GARIN5A, NOB1, BORCS8-MEF2B, PIGT, UBL7, RNF208, PIERCE1, TCF3, ALDOA, PRPF19, ASF1B, PRSS21, SH2D4A, EIF3B,
EVPLL, CHERP, PRDM12, BABAM1, NOL3, SPR, LY6K, EEF1G, CDA, IMPA2, TUBG1, FOXF2, C1orf226, SGTA, NONO, RCOR2, NFKBIL1, COA4, FHL3, PA2G4, RASIP1, EMD, DNER, DNAAF5, RP5-1022E24.6,
MACROD1, ERAL1, RPS28P7, SERPINF2, XK, OSBP2, FBL, RP11-156P1.2, SYDE1, SAMD10, RHOF, MRPL10, GNMT, EEF2, BLVRB, KIAA0319, C11orf24, SERPINB6, FOXC1, RPL23AP42, MRPS24, PRKAR1B, GPATCH4, WIZ, SLC25A6,
DAP, KRI1, SF3A2, KCNE5, HSPBP1, SMIM10, CDK16, UXT, PGLS, RP11-415I12.2, SEC13, TRAP1, COX5A, PRKCSH, PCBD1, PLIN3, EFNA1, VEGFB, COPZ1, SF3B4, CRIP1, RTL8A, GPI, SMOX, UBL4A,
RP13-128O4.3, TBC1D3C, RP11-565P22.6, RP11-572P18.1, NOC4L, GRB10, CIZ1, SCAMP3, TCEA2, MFSD12, AC004057.1, C1QL1, DEPDC7, RBM10, CTRL, AC008592.3, TAF6, POLR2E, NBPF4, TIMM17B, MED12, SMARCA4, SSRP1, PRR14, NDUFB11,
ECE2, SETD1A, GCHFR, MRPL2, WBP1LP2, ZNF768, CCN5, RNF5, KLK1, CHRM3, NOC2L, HAUS7, KCNH4, CLU, FOLR1, BCL7B, ALX1, SPINDOC, THOP1, MRPL37, FEN1, CCDC187, RPL28, PPP1R14B, PRELID1,
PTPRH, PDE2A, BMP6, ECHS1, AGPAT2, MDH2, WIPI2, PRPS1, RPL18, MYBL2, CTDNEP1, FCHO1, CRTC2, MCRIP2P1, LHX2, LRP5, ADSS1, EIF3G, URM1, RPS2, MATK, PRCC, AL109927.1, HK2P1, AC068134.10,
SRMS, EXOSC5, PAQR5, COL4A6, NOLC1, SBK3, CD55, GPX1, CA9, NUS1P1, ABCF2, FTH1P20, ABHD14B, BCKDHA, WBP11, SNRPA, GAPDH, RPS4X, AVPI1, KCNQ4, ZNF653, LAS1L, UBQLN4P1, DDX54, NTS,
SMYD5, ZDHHC9, PMF1, TCOF1, R3HCC1, CAPNS1, UQCRC1, PLK1, NPRL3, VWA5A, ATXN2L, ZNF358, CA5BP1, FKBP8, TBL1X, TYMS, SIX2, ENTR1, CCDC124, ANKRD34A, TMEM221, ASS1P10, ARRDC2, RUSF1, PSMG3,
CSTF2, PSCA, TEKTIP1, SLC19A1, EIF4EBP1, KARS1, BTBD2, PYCR1, DNAJA3, TSR2, RRP9, TNFRSF1A, NDUFS8, PSMD4, ATP5MF-PTCD1, LTAP1, RPS5, TTC9B, GPKOW, TEAD4, PRDX6, MRPS18A, SLC27A3, B4GALT2, ZNF672,
RPP25, TM4SF1, CYBA, HSD17B1P1, GPX1P1, RNF187, HLA-U, TMPRSS3, SSTR5, RPL4, ST3GAL4, GYS1, KLHDC3, EGLN3, TARS2, SLX9, H3P6, GATA2, AC112497.1, MAPKAPK3, GAGE12F, GAGE12G, GLP2R, MRPS2, GAGE2E
